phosphoribosylglycinamide formyltransferase 2 activity
Pseudomonas aeruginosa PAO1, Gene Ontology annotations

Catalysis of the reaction: ATP + formate + N1-(5-phospho-beta-D-ribosyl)glycinamide = ADP + H+ + N2-formyl-N1-(5-phospho-beta-D-ribosyl)glycinamide + phosphate.

Identifier: GO:0043815
Synonyms: 5'-phosphoribosylglycinamide transformylase 2; formate-dependent GAR transformylase activity
Parent terms: is a acid-ammonia (or amide) ligase activity
Aspect: molecular function
Evidence codes: IEA electronic annotation

Genes annotated directly (1):
- purT (phosphoribosylglycinamide formyltransferase): enables, IEA
